Gene list: PMC7616986-EMS181817-supplement-Supplemenatry_tables.pdf-187-ZNF222_ZNF222
Species: Homo sapiens
Database: Harmonizome dataset Rummagene Transcription Factor Associations 2026
Study: PMC7616986
Set type: transcription factor
Association: gene-transcription factor associations from automated text-mining of biomedical literature
Measurement: association by text-mining

Genes (21):
TMEM102, RUSF1, CDH16, SLC30A2, DQX1, VGLL3, MMP25, SLC52A1, ZNF790, TNRC6B, GPRASP3, SLA, LAIR1, SRF, PLEKHA2, CUL4B, MMGT1, ARHGAP15, LTBP3, CLIC2, ZNF384
